Organism: Homo sapiens
Source: Harmonizome dataset HMDB Metabolites of Enzymes
Set type: metabolite
Association: protein-metabolite associations by manual literature curation
Measurement: association by literature curation

Genes (34):
- APOA1 (apolipoprotein A1)
- APOA4 (apolipoprotein A4)
- APOA5 (apolipoprotein A5)
- APOB (apolipoprotein B)
- APOC3 (apolipoprotein C3)
- APOE (apolipoprotein E)
- CD36 (CD36 molecule (CD36 blood group))
- CEL (carboxyl ester lipase)
- CES1 (carboxylesterase 1)
- CETP (cholesteryl ester transfer protein)
- CPT1A (carnitine palmitoyltransferase 1A)
- CPT1B (carnitine palmitoyltransferase 1B)
- CPT2 (carnitine palmitoyltransferase 2)
- DGAT1 (diacylglycerol O-acyltransferase 1)
- DGAT2 (diacylglycerol O-acyltransferase 2)
- LIPA (lipase A, lysosomal acid type)
- LIPC (lipase C, hepatic type)
- LIPE (lipase E, hormone sensitive type)
- LIPF (lipase F, gastric type)
- LIPG (lipase G, endothelial type)
- LPL (lipoprotein lipase)
- MGLL (monoglyceride lipase)
- MOGAT1 (monoacylglycerol O-acyltransferase 1)
- MOGAT2 (monoacylglycerol O-acyltransferase 2)
- MOGAT3 (monoacylglycerol O-acyltransferase 3)
- MTTP (microsomal triglyceride transfer protein)
- P4HB (prolyl 4-hydroxylase subunit beta)
- PLB1 (phospholipase B1)
- PNLIP (pancreatic lipase)
- PNLIPRP1 (pancreatic lipase related protein 1)
- PNLIPRP2 (pancreatic lipase related protein 2 (gene/pseudogene))
- PNPLA3 (patatin like domain 3, 1-acylglycerol-3-phosphate O-acyltransferase)
- PNPLA4 (patatin like domain 4, phospholipase and triacylglycerol lipase)
- SLC27A1 (solute carrier family 27 member 1)

Gene set: TG(22:0/22:6(4Z,7Z,10Z,13Z,16Z,19Z)/18:3(9Z,12Z,15Z))
Link: http://www.hmdb.ca/metabolites/HMDB46974
